Disease: anaplastic thyroid carcinoma
Species: Mus musculus
Database: Rat Genome Database disease ontology annotations
Description: A thyroid gland carcinoma that is composed of undifferentiated cells.
Identifier: DOID:0080522
Synonyms: anaplastic thyroid cancer; anaplastic thyroid cancers; anaplastic thyroid carcinomas; thyroid gland anaplastic carcinoma; thyroid gland undifferentiated (anaplastic) carcinoma
Parent terms: is a thyroid gland carcinoma
Evidence codes: IEP expression pattern; ISO sequence orthology

Genes annotated directly (3):
- Cbx7 (chromobox 7): IEP PMID:18701502; ISO PMID:18701502; ISO PMID:19706751
- Sod2 (superoxide dismutase 2, mitochondrial): ISO from CTD PMID:15887859
- Mir21a (microRNA 21a): ISO PMID:20956945
